Phenotype: decreased fidelity of double-strand break repair via nonhomologous end joining
Species: Schizosaccharomyces pombe
Database: PomBase single-locus phenotype annotations
Description: A cellular process phenotype observed in the vegetative growth phase of the life cycle in which occurrence of errors, usually small deletions, upon repair of double-strand breaks in DNA by nonhomologous end joining is increased.
Identifier: FYPO:0005370
Parent terms: is a abnormal double-strand break repair via nonhomologous end joining

Genes whose perturbation gives this phenotype (2):
- lig4 (DNA repair ligase Lig4): lig4delta (deletion, Other) PMID:11226171
- pku70 (Ku domain protein Pku70): pku70delta (deletion, Other) PMID:11226171
